Gene list: ZNF821
Species: Homo sapiens
Database: Enrichr library Enrichr Submissions TF-Gene Coocurrence
Set type: genes that most often occur with a transcription factor in gene lists submitted by users
Resource: http://amp.pharm.mssm.edu/Enrichr

Genes (299):
NIBAN1 ITM2C MRC2 DBP LRIG1 DHRS3 TUBB3 NAPSA TP53INP2 RPS6KA2 LGALSL PRKCSH CALCOCO1 DUSP6 ZBTB20 COLEC11 SATB1 EFNA2 SLC43A2 BAMBI CIRBP DPYSL2 FANCA RERE IRS2
ENO2 BMF DDIT3 IGFBP2 SMAD7 RALGDS FBXO32 SLC22A17 PPFIBP2 MYC ATOSA CCNG2 KLF10 LDLR TRAF3 PRNP NREP TRIM2 ZNF362 TINAGL1 MAFF PALM NDRG1 HECA NPPC
BAG3 TSC22D1 SOCS2 ARRDC3 ZFHX3 ARID5B H1-0 TLE2 NR4A1 ABCA3 ADGRG1 DUSP4 GADD45A VIM HMOX1 ERRFI1 NCOA3 TNK2 ZNF467 EVL ZMYND8 CLIP2 FADS1 PPP1R15A EFNA1
MDK NR4A2 TUBA1A NAV2 RASSF2 ABTB1 VGLL4 BCL6 KCNMB3 SAT1 DDAH2 CDKN1A POLR1G NFIL3 CACNA1A RGS16 TXNIP JUN ADM EGR3 JUND ENC1 TNFAIP3 FGFR1 DDR2
HES1 TENT5C MEX3A EHD1 RAP1GAP RAB40C YPEL3 PTP4A3 PER1 TRIB1 ZNF395 BHLHE40 KAT6B ZMIZ1 SOX4 CBLB ZNF428 VIPR1 GADD45G PDPK1 OPTN MTHFR CLSTN3 ELL2 MXD1
TGIF1 SMIM29 BAIAP2 HBEGF VSIG2 ZNF48 PAM H1-10 PIK3R3 SMARCD3 SMOX MRPS12 KLF6 TP53INP1 GSE1 TSC22D3 CDK19 DLC1 CADPS2 STC2 HERPUD1 DHX8 SLC1A5 KDM5B ID2
PLXNB2 GBP2 GSN MXI1 SRC IER2 JUNB ZHX2 PGF CHD3 ID1 PIGU NEDD4L ATF3 CELSR1 INSIG1 BTG1 SERPINB8 JUP NCOR2 PFKFB3 AGRN CORO1A ABCA1 NEURL1
PRG2 SRCAP JAG1 PCBP4 ST3GAL5 FSCN1 ISG20 FYN THBS1 SESN1 IER3 SHF LGALS12 FAM117A KLF4 OSER1 DUSP1 SLC7A5 BAZ2B ID3 SMPD3 PHF21A HDAC11 TP53I11 CHEK2
RASA3 GDF15 MRTFA AURKB RGS2 BCL3 CAMK1D TM7SF2 CACNB3 CXXC5 ACTN1 FN1 CXCR4 KIAA0513 MLF2 MAPRE3 CD44 DDIT4 PRDM1 CREM IRF7 FZD2 JARID2 PTPRS PLEKHO1
AUTS2 TLE4 BMAL1 VEGFA SERPINE2 RARA MELTF ZFP36 PKN1 ULK1 PIK3IP1 NFIB IRF2BPL PLXNB1 HOOK1 PKM POLR2D HHAT DBN1 GCH1 YPEL2 HES6 CTDSP2 ASNS SBK1
GPSM1 SIX5 SESN2 CHD6 TCF7L2 CSRNP1 KLHL24 THBS3 FOS LTBP3 KIFC3 EGR2 CITED2 TRIB3 GPT2 ING4 IFIT2 MXD4 PCDHB16 XBP1 LFNG ZBTB16 MARCKSL1 GPI SGK1
DDOST BCL7A CKB ABCB1 PHLDA1 IRS1 BTG2 ITGA6 SLC2A3 IP6K2 PBXIP1 TIPARP SLC1A4 FZD9 GABARAPL1 HOOK2 RHOB PXDN BBC3 EGR1 SMAD3 FOSB GADD45B KIF5C
